rRNA processing (GO:0006364)
Danio rerio, FishEnrichr library GO Biological Process 2018

Set type: genes annotated to a Gene Ontology biological process

Genes (51):
gnl3l, snu13a, rpl7a, gar1, nob1, mrpl1, rps28, nol6, fbxw8, mdn1, tsr3, nol11, nucleolin, riok3, wdr36, sart1, mrto4, nsa2, dis3l2, ebna1bp2, bysl, dkc1, wdr37, riok1, bms1,
wdr55, nop2, rrp7a, mak16, dis3, imp3, las1l, mphosph6, riok2, wdr3, nhp2, rrp1, nol9, dis3l, srfbp1, imp4, rps7, snu13b, rrp15, mtrex, nop10, rpl10a, rsl1d1, pop4, rpf1,
wdr18
